Organism: Homo sapiens
Source: Enrichr library ClinVar 2025
Set type: genes associated with a disease
Resource: https://www.ncbi.nlm.nih.gov/clinvar/

Genes (27):
ATM, ATP8A2, CA8, CACNA1A, CACNA1G, CSMD1, EXOSC5, FAT2, FGF14, GRM1, KCNN2, MFN2, MLC1, PLA2G6, PMM2, PNPLA6, POMT1, PTRH2, SETX, SLC19A1, SPTBN2, STXBP1, SURF1, SYNE1, UNC13A,
VLDLR, WDR81

Gene set: CEREBELLAR ATAXIA
